Transcription factor: HOMEZ (homeobox and leucine zipper encoding)
Species: Homo sapiens
Database: ChEA3 tissue library, adipose
Content: genes co-expressed with the factor in samples of this tissue

Co-expressed genes (300):
AP3B2, ACY1, NSDHL, TRUB2, MKNK2, KLHL10, PCYT2, TMEM53, ITIH1, CHP1, AP5S1, APOC1P1, CITED1, DHTKD1, ACAT2, SLC2A6, LETM1, HOXB6, SLC25A1, NR1H3, LGALS12, KCNK7, ACSF2, EBP, NUDT19,
XPNPEP1, FRMD8, FITM2, SPRYD4, STARD7, SHBG, PANK1, TMIGD2, PNPO, AOC2, MRPL30, RP11-573D15.1, MIEF1, MRPS16, TALDO1, PCCB, LARS2, CLMN, FCRLB, STAR, ABCC11, ARIH2OS, ACSS2, RXRG, DNAJA3,
PRSS50, HACD1, ANKRD9, YARS2, RTL9, UQCC1, RP11-234B24.6, MCCC2, MVK, MVD, TST, UQCRFS1P1, COX10, SCAMP5, VANGL1, FNDC11, PDE1B, BEST1, TLCD1, RAC3, PLCXD1, GATC, NDUFS1, HADHA, NDUFA9,
MMAB, LPCAT3, ALDH3B2, AQP11, DDIT4L, MARS2, GRPEL1, ZBTB42, TARS2, NFS1, ALAS1, AMBRA1, MPC2, MTFP1, FASTKD5, RP11-231P20.6, HSD17B7, PRORP, UFSP1, ASS1, POLD2, DESI1, EIF4A1P4, AFG3L2, MTFMT,
PRKAR2A, DDX28, RPS2P32, MRPS11, CIDECP1, RP11-889L3.4, GLYCTK, TTI1, RP5-994D16.12, ZBTB3, MTRNR2L6, CTC-260F20.3, ATP5F1AP2, CLPB, MRPL44, C1orf53, FBXO10, GSTZ1, COQ9, KIAA1958, RP11-278L15.6, PNPLA3, ASH2L, SLC9A6, FAM151A,
PARS2, MTRNR2L5, GAS2L2, MTRNR2L4, IZUMO4, MSMO1, ACACA, MRPL37, TMEM97, DDX49, FNDC4, ABHD15, TBCCD1, ISOC2, EARS2, RP11-500M8.7, TMX2P1, MTRNR2L8, BBOX1, PANO1, PKD2L1, VPS37D, ALDH1B1, DHCR7, POMGNT1,
HSPA8P8, FANCE, ACAD8, POLR1E, RRP8, RRP9, MOGAT1, HAVCR1, PYCR3, ALDOA, CLTCL1, BCKDHB, STK32C, TIMM10B, CDK5, TMX2, ACLY, LETM1P2, SLC67A2, CENPL, SSTR3, GLRX2, ESRRA, GPT2, CINP,
AGT, BSCL2, COA7, UNC13B, PDSS2, GCAT, UROS, LPIN1, PDSS1, UGT1A4, FAR2, TRABD2A, IDI1, HACL2, KLHDC8B, CIMAP1C, HYAL3, CPT2, SCO1, RP11-613M10.8, EEF1GP1, SLC39A9, ECE2, ATPAF2, MCRIP2,
CHIAP2, MRPS27, EI24, COA4, TRAP1, FAHD1, HADHB, DLAT, SPHK2, DOLK, ZNF124, FDPS, KRT79, TMLHE, CS, ASS1P9, NMNAT1, XPNPEP3, SLC25A13, PAICSP1, ABHD14A, MRPS30, TAS1R3, GFM2, TRPM1,
OXSM, MRM3, PTCD2, PEX19, INGX, SRMS, ECSIT, CHCHD7, PPIHP1, MTRNR2L1, PDHX, NOTO, GBE1, ANKRD13B, NKIRAS2, FCRLA, HMGCL, LSS, ACAA2, VDAC2, OXA1L, HMGCR, SLC25A22, COQ2, DIABLO,
CAPN5, SLC25A51, TP53RK, SARS2, SLC25A52, APRT, RIMS4, SLC25A20, DEAF1, C1QBP, RAP1GDS1, RP11-343H5.4, PINX1, SUOX, MPST, ATP5PB, MRPS18A, DOLPP1, APMAP, CAMSAP1, RAB19, DHCR24, INSIG1, FASTKD4, TUB,
AARS2, ADISSP, ZNF3, MTRNR2L10, RP11-261C10.8, GNE, PHB1, ZDHHC9, DCTN4, HSCB, COX18, SUPV3L1, TMEM38A, ACOT8, PDHA1, RPL39P5, MRPS17, AQP3, RSPH9, MTRNR2L12, PITRM1, NDUFV3, NME6, TIMM22, RP11-395P16.1
